nerve development
Homo sapiens, Gene Ontology annotations

The process whose specific outcome is the progression of a nerve over time, from its formation to the mature structure.

Identifier: GO:0021675
Parent terms: is a animal gross anatomical part developmental process; part of nervous system development
Child terms with annotated genes: cranial nerve development (40); nerve maturation (4); innervation (19)
Aspect: biological process
Evidence codes: IBA biological aspect of ancestor; IEA electronic annotation; ISS sequence or structural similarity

Genes annotated directly (6):
- DAG1 (dystroglycan 1): involved in, IBA; IEA
- DICER1 (dicer 1, ribonuclease III): involved in, ISS
- NPR2 (natriuretic peptide receptor 2): involved in, IEA
- NRP2 (neuropilin 2): involved in, ISS; IEA
- SEMA3A (semaphorin 3A): involved in, ISS
- SEMA3F (semaphorin 3F): involved in, ISS; IEA

Genes annotated directly: involved in, IBA (4):
BDNF, NGF, NTF3, NTF4

Further genes annotated to more specific terms (49):
ACKR3, ATOH7, ATP8B1, CHD7, CHRNB2, CNGB1, CTNNB1, DCANP1, ECE1, EDN1, EDNRA, EGR2, ERBB3, FBXO45, GABRA5, GABRB2, GABRB3, HOXA1, ISL1, ITGA4, KCNA2, KCNC1, KCNC2, LPAR1, MAFB,
NEUROG1, NKX2-2, NPTX1, NRP1, NTRK1, PAX2, PHOX2A, PHOX2B, PLXNA1, PLXNA3, PLXNA4, POU4F1, PRKCG, SALL1, SIX1, SIX4, SLC24A4, SULF1, SULF2, TBX1, TFAP2A, TIFAB, TMEM126A, VCAM1
